Gene list: Hyodeoxycholic acid
Species: Homo sapiens
Database: Harmonizome dataset HMDB Metabolites of Enzymes
Description: A member of the class of 5beta-cholanic acids that is (5beta)-cholan-24-oic acid substituted by alpha-hydroxy groups at positions 3 and 6. (Chemical Entities of Biological Interest Ontology, CHEBI_52023)
Link: http://www.hmdb.ca/metabolites/HMDB00733
Set type: metabolite
Association: protein-metabolite associations by manual literature curation
Measurement: association by literature curation

Genes (10):
- ABCB11 (ATP binding cassette subfamily B member 11)
- ABCC3 (ATP binding cassette subfamily C member 3)
- CYP3A4 (cytochrome P450 family 3 subfamily A member 4)
- FABP6 (fatty acid binding protein 6)
- SLC10A1 (solute carrier family 10 member 1)
- SLC10A2 (solute carrier family 10 member 2)
- SLCO1A2 (solute carrier organic anion transporter family member 1A2)
- SLCO1B1 (solute carrier organic anion transporter family member 1B1)
- SLCO1B3 (solute carrier organic anion transporter family member 1B3)
- SLCO4A1 (solute carrier organic anion transporter family member 4A1)
